Organism: Homo sapiens
Source: TFLink, small- and large-scale evidence (part 1 of 5)

Targets (15976):
A1BG, A4GALT, A4GNT, AAAS, AACS, AADACL3, AADAT, AAGAB, AAK1, AAMDC, AAMP, AANAT, AAR2, AARD, AARS1, AARS2, AARSD1, AASDH, AASDHPPT, AASS, AATF, ABAT, ABCA1, ABCA2, ABCA3,
ABCA4, ABCA5, ABCA6, ABCA7, ABCA8, ABCB10, ABCB4, ABCB6, ABCB7, ABCB8, ABCB9, ABCC1, ABCC10, ABCC11, ABCC12, ABCC2, ABCC3, ABCC4, ABCC5, ABCD1, ABCD3, ABCD4, ABCE1, ABCF1, ABCF2,
ABCF3, ABCG1, ABCG2, ABCG4, ABCG5, ABCG8, ABHD1, ABHD10, ABHD11, ABHD12, ABHD13, ABHD14A, ABHD14A-ACY1, ABHD14B, ABHD15, ABHD16A, ABHD17A, ABHD17B, ABHD17C, ABHD18, ABHD2, ABHD3, ABHD4, ABHD5, ABHD6,
ABHD8, ABI1, ABI2, ABI3, ABITRAM, ABL1, ABL2, ABLIM1, ABLIM2, ABLIM3, ABR, ABRACL, ABRAXAS1, ABRAXAS2, ABT1, ABTB1, ABTB2, ABTB3, ACAA1, ACAA2, ACACA, ACACB, ACAD10, ACAD11, ACAD8,
ACAD9, ACADL, ACADM, ACADS, ACADSB, ACADVL, ACAP1, ACAP2, ACAP3, ACAT1, ACAT2, ACBD3, ACBD4, ACBD5, ACBD6, ACBD7, ACCS, ACD, ACE, ACER1, ACER2, ACER3, ACHE, ACIN1, ACKR1,
ACKR2, ACKR3, ACKR5, ACLY, ACO1, ACO2, ACOD1, ACOT11, ACOT12, ACOT13, ACOT2, ACOT4, ACOT6, ACOT7, ACOT8, ACOT9, ACOX1, ACOX2, ACOX3, ACOXL, ACP1, ACP2, ACP3, ACP6, ACP7,
ACR, ACRBP, ACRV1, ACSBG1, ACSBG2, ACSF2, ACSF3, ACSL1, ACSL3, ACSL4, ACSL6, ACSM1, ACSM3, ACSM4, ACSM5, ACSS2, ACSS3, ACTA1, ACTA2, ACTB, ACTG1, ACTG2, ACTL6A, ACTL6B, ACTL8,
ACTL9, ACTMAP, ACTN1, ACTN2, ACTN3, ACTN4, ACTR10, ACTR1A, ACTR1B, ACTR2, ACTR3, ACTR3B, ACTR3C, ACTR5, ACTR6, ACTR8, ACVR1, ACVR1B, ACVR1C, ACVR2A, ACVR2B, ACVRL1, ACY1, ACY3, ACYP1,
ACYP2, ADA, ADAD2, ADAM10, ADAM11, ADAM12, ADAM15, ADAM17, ADAM22, ADAM23, ADAM28, ADAM29, ADAM32, ADAM8, ADAM9, ADAMDEC1, ADAMTS1, ADAMTS10, ADAMTS12, ADAMTS13, ADAMTS14, ADAMTS15, ADAMTS16, ADAMTS17, ADAMTS18,
ADAMTS19, ADAMTS2, ADAMTS20, ADAMTS3, ADAMTS6, ADAMTS7, ADAMTS8, ADAMTS9, ADAMTSL3, ADAMTSL4, ADAMTSL5, ADAP1, ADAP2, ADAR, ADARB1, ADARB2, ADAT1, ADAT2, ADAT3, ADCK1, ADCK2, ADCK5, ADCY1, ADCY10, ADCY2,
ADCY3, ADCY4, ADCY6, ADCY7, ADCY9, ADCYAP1, ADCYAP1R1, ADD1, ADD2, ADD3, ADGB, ADGRA2, ADGRA3, ADGRB1, ADGRB2, ADGRB3, ADGRD1, ADGRD2, ADGRE2, ADGRE3, ADGRE5, ADGRF1, ADGRF2P, ADGRF3, ADGRF4,
ADGRG1, ADGRG3, ADGRG4, ADGRG6, ADGRG7, ADGRL1, ADGRL2, ADGRL3, ADGRV1, ADH5, ADHFE1, ADI1, ADIG, ADIPOR1, ADIPOR2, ADIRF, ADISSP, ADK, ADM, ADM2, ADNP, ADNP2, ADO, ADORA1, ADORA2A,
ADORA2B, ADORA3, ADPGK, ADPRH, ADPRHL1, ADPRM, ADPRS, ADRA1A, ADRA1B, ADRA1D, ADRA2A, ADRA2B, ADRA2C, ADRB1, ADRM1, ADSL, ADSS1, ADSS2, ADTRP, AEBP1, AEBP2, AEN, AFAP1, AFAP1L2, AFDN,
AFF1, AFF2, AFF3, AFF4, AFG1L, AFG2A, AFG2B, AFG3L2, AFMID, AFTPH, AGA, AGAP1, AGAP2, AGAP3, AGBL1, AGBL2, AGBL3, AGBL4, AGBL5, AGER, AGFG1, AGFG2, AGGF1, AGK, AGL,
AGMAT, AGO1, AGO2, AGO3, AGO4, AGPAT1, AGPAT2, AGPAT3, AGPAT4, AGPAT5, AGPS, AGR2, AGRN, AGT, AGTPBP1, AGTR1, AGTR2, AGTRAP, AGXT, AGXT2, AHCTF1, AHCY, AHCYL1, AHCYL2, AHDC1,
AHI1, AHNAK, AHNAK2, AHR, AHRR, AHSA1, AHSA2P, AHSG, AIDA, AIF1, AIF1L, AIFM1, AIFM2, AIFM3, AIG1, AIM2, AIMP1, AIMP2, AIP, AIPL1, AIRIM, AJAP1, AJM1, AJUBA, AK1,
AK2, AK3, AK4, AK5, AK6, AK7, AK9, AKAIN1, AKAP1, AKAP10, AKAP11, AKAP12, AKAP13, AKAP14, AKAP17A, AKAP19, AKAP3, AKAP4, AKAP5, AKAP6, AKAP7, AKAP8, AKAP8L, AKAP9, AKIP1,
AKIRIN1, AKIRIN2, AKNA, AKNAD1, AKR1A1, AKR1B1, AKR1B15, AKR1C2, AKR1C3, AKR1C4, AKR1D1, AKR1E2, AKR7A2, AKT1, AKT1S1, AKT2, AKT3, AKTIP, ALAD, ALAS1, ALB, ALCAM, ALDH16A1, ALDH18A1, ALDH1A1,
ALDH1A2, ALDH1A3, ALDH1B1, ALDH1L1, ALDH1L2, ALDH2, ALDH3A1, ALDH3A2, ALDH3B1, ALDH3B2, ALDH4A1, ALDH5A1, ALDH6A1, ALDH7A1, ALDH9A1, ALDOA, ALDOC, ALG1, ALG10, ALG10B, ALG11, ALG12, ALG13, ALG14, ALG2,
ALG3, ALG5, ALG6, ALG8, ALG9, ALK, ALKAL2, ALKBH1, ALKBH2, ALKBH3, ALKBH4, ALKBH5, ALKBH6, ALKBH7, ALKBH8, ALLC, ALMS1, ALOX12B, ALOX15, ALOX5, ALOXE3, ALPG, ALPK1, ALPK2, ALPL,
ALPP, ALS2, ALS2CL, ALX1, ALX4, ALYREF, AMACR, AMBP, AMBRA1, AMD1, AMDHD1, AMDHD2, AMER1, AMER2, AMER3, AMFR, AMH, AMHR2, AMIGO1, AMIGO2, AMIGO3, AMMECR1, AMMECR1L, AMN, AMN1,
AMOT, AMOTL1, AMOTL2, AMPD2, AMPD3, AMPH, AMT, AMY2B, AMZ1, AMZ2, ANAPC1, ANAPC10, ANAPC11, ANAPC13, ANAPC15, ANAPC16, ANAPC2, ANAPC4, ANAPC5, ANAPC7, ANG, ANGEL1, ANGEL2, ANGPT1, ANGPT4,
ANGPTL2, ANGPTL4, ANGPTL6, ANGPTL8, ANK1, ANK2, ANK3, ANKAR, ANKDD1A, ANKEF1, ANKFN1, ANKFY1, ANKH, ANKHD1, ANKHD1-EIF4EBP3, ANKIB1, ANKLE2, ANKMY1, ANKMY2, ANKRA2, ANKRD10, ANKRD11, ANKRD12, ANKRD13A, ANKRD13B,
ANKRD13C, ANKRD13C-DT, ANKRD13D, ANKRD16, ANKRD17, ANKRD18A, ANKRD18B, ANKRD2, ANKRD20A3P, ANKRD20A4P, ANKRD20A8P, ANKRD22, ANKRD23, ANKRD24, ANKRD26, ANKRD27, ANKRD28, ANKRD29, ANKRD31, ANKRD33, ANKRD33B, ANKRD34A, ANKRD34B, ANKRD34C, ANKRD35,
ANKRD36, ANKRD36B, ANKRD36C, ANKRD37, ANKRD39, ANKRD40, ANKRD40CL, ANKRD42, ANKRD44, ANKRD46, ANKRD49, ANKRD50, ANKRD52, ANKRD53, ANKRD54, ANKRD55, ANKRD6, ANKRD62, ANKRD63, ANKRD7, ANKRD9, ANKS1A, ANKS1B, ANKS3, ANKS6,
ANKUB1, ANKZF1, ANLN, ANO1, ANO10, ANO2, ANO3, ANO4, ANO5, ANO6, ANO7, ANO8, ANO9, ANOS1, ANP32A, ANP32B, ANP32E, ANPEP, ANTKMT, ANTXR1, ANTXR2, ANTXRL, ANXA11, ANXA13, ANXA2,
ANXA2R, ANXA3, ANXA4, ANXA5, ANXA6, ANXA7, ANXA9, AOAH, AOC1, AOC2, AOC3, AOPEP, AOX1, AP1AR, AP1B1, AP1G1, AP1G2, AP1M1, AP1M2, AP1S1, AP1S2, AP1S3, AP2A1, AP2A2, AP2B1,
AP2M1, AP2S1, AP3B1, AP3B2, AP3D1, AP3M1, AP3M2, AP3S1, AP3S2, AP4B1, AP4E1, AP4M1, AP4S1, AP5B1, AP5M1, AP5S1, AP5Z1, APAF1, APBA1, APBA2, APBA3, APBB1, APBB1IP, APBB2, APBB3,
APC, APC2, APCDD1, APEH, APELA, APEX1, APEX2, APH1A, APH1B, API5, APIP, APLF, APLN, APLNR, APLP1, APLP2, APMAP, APOA1, APOA2, APOA4, APOA5, APOB, APOBEC1, APOBEC3B, APOBEC3H,
APOBEC4, APOBR, APOC3, APOE, APOF, APOL1, APOL2, APOL4, APOLD1, APOM, APOO, APOOL, APP, APPBP2, APPL1, APPL2, APRT, APTX, AQP1, AQP10, AQP11, AQP2, AQP3, AQP4, AQP5,
AQP6, AQP7, AQP8, AQR, AR, ARAF, ARAP1, ARAP2, ARAP3, ARB2A, ARC, ARCN1, AREG, AREL1, ARF1, ARF3, ARF4, ARF5, ARF6, ARFGAP1, ARFGAP2, ARFGAP3, ARFGEF1, ARFGEF2, ARFGEF3,
ARFIP1, ARFIP2, ARFRP1, ARG2, ARGLU1, ARHGAP1, ARHGAP10, ARHGAP11B, ARHGAP12, ARHGAP15, ARHGAP17, ARHGAP18, ARHGAP19, ARHGAP21, ARHGAP22, ARHGAP23, ARHGAP24, ARHGAP25, ARHGAP26, ARHGAP27, ARHGAP28, ARHGAP29, ARHGAP30, ARHGAP31, ARHGAP32,
ARHGAP33, ARHGAP35, ARHGAP36, ARHGAP4, ARHGAP40, ARHGAP42, ARHGAP44, ARHGAP45, ARHGAP5, ARHGAP8, ARHGAP9, ARHGDIA, ARHGDIB, ARHGDIG, ARHGEF1, ARHGEF10, ARHGEF10L, ARHGEF11, ARHGEF12, ARHGEF15, ARHGEF16, ARHGEF17, ARHGEF18, ARHGEF19, ARHGEF2,
ARHGEF25, ARHGEF26, ARHGEF28, ARHGEF3, ARHGEF33, ARHGEF37, ARHGEF38, ARHGEF39, ARHGEF4, ARHGEF40, ARHGEF6, ARHGEF7, ARID1A, ARID1B, ARID2, ARID3A, ARID3B, ARID3C, ARID4A, ARID4B, ARID5A, ARID5B, ARIH1, ARIH2, ARIH2OS,
ARK2C, ARK2N, ARL1, ARL10, ARL11, ARL13B, ARL14, ARL14EP, ARL14EPL, ARL15, ARL16, ARL2, ARL2-SNX15, ARL2BP, ARL3, ARL4A, ARL4C, ARL4D, ARL5A, ARL5B, ARL5C, ARL6, ARL6IP1, ARL6IP4, ARL6IP5,
ARL6IP6, ARL8A, ARL8B, ARMC1, ARMC10, ARMC12, ARMC2, ARMC3, ARMC5, ARMC6, ARMC7, ARMC8, ARMC9, ARMCX1, ARMCX2, ARMCX3, ARMCX4, ARMCX5, ARMCX6, ARMH1, ARMH3, ARMH4, ARMS2, ARNT, ARNT2,
ARPC1A, ARPC1B, ARPC2, ARPC3, ARPC4, ARPC4-TTLL3, ARPC5, ARPC5L, ARPIN, ARPIN-AP3S2, ARPP19, ARPP21, ARRB1, ARRB2, ARRDC1, ARRDC2, ARRDC3, ARRDC4, ARSA, ARSB, ARSD, ARSG, ARSH, ARSI, ARSJ,
ARSK, ARSL, ART1, ART4, ART5, ARTN, ARV1, ARVCF, AS3MT, ASAH1, ASAH2B, ASAP1, ASAP2, ASAP3, ASB1, ASB13, ASB16, ASB18, ASB2, ASB3, ASB4, ASB5, ASB6, ASB7, ASB8,
ASB9, ASCC1, ASCC2, ASCC3, ASCL2, ASCL5, ASDURF, ASF1A, ASF1B, ASGR1, ASGR2, ASH1L, ASH2L, ASIC1, ASIC2, ASIC3, ASIC4, ASIP, ASL, ASMTL, ASNS, ASNSD1, ASPA, ASPH, ASPHD1,
ASPHD2, ASPM, ASPNAT, ASPRV1, ASPSCR1, ASRGL1, ASS1, ASTE1, ASTL, ASTN1, ASTN2, ASXL1, ASXL2, ASXL3, ATAD1, ATAD2, ATAD2B, ATAD3A, ATAD3B, ATAD3C, ATAD5, ATAT1, ATCAY, ATE1, ATF1,
ATF2, ATF3, ATF4, ATF5, ATF6, ATF6B, ATF7, ATF7-NPFF, ATF7IP, ATF7IP2, ATG10, ATG101, ATG12, ATG13, ATG14, ATG16L1, ATG16L2, ATG2A, ATG2B, ATG3, ATG4A, ATG4B, ATG4C, ATG4D, ATG5,
ATG7, ATG9A, ATG9B, ATIC, ATL1, ATL2, ATL3, ATM, ATMIN, ATN1, ATOH1, ATOH7, ATOH8, ATOSA, ATOSB, ATOX1, ATP10B, ATP10D, ATP11A, ATP11B, ATP11C, ATP13A1, ATP13A2, ATP13A3, ATP13A4,
ATP1A1, ATP1A3, ATP1A4, ATP1B1, ATP1B2, ATP1B3, ATP1B4, ATP23, ATP2A1, ATP2A2, ATP2A3, ATP2B1, ATP2B2, ATP2B3, ATP2B4, ATP2C1, ATP2C2, ATP4A, ATP5F1A, ATP5F1B, ATP5F1C, ATP5F1D, ATP5F1E, ATP5IF1, ATP5MC1,
ATP5MC2, ATP5MC3, ATP5ME, ATP5MF, ATP5MF-PTCD1, ATP5MG, ATP5MJ, ATP5MK, ATP5PB, ATP5PD, ATP5PF, ATP5PO, ATP6AP1, ATP6AP1L, ATP6AP2, ATP6V0A1, ATP6V0A2, ATP6V0A4, ATP6V0B, ATP6V0C, ATP6V0D1, ATP6V0D2, ATP6V0E1, ATP6V0E2, ATP6V1A,
ATP6V1B2, ATP6V1C1, ATP6V1C2, ATP6V1D, ATP6V1E1, ATP6V1E2, ATP6V1F, ATP6V1G1, ATP6V1G2, ATP6V1G2-DDX39B, ATP6V1H, ATP7A, ATP7B, ATP8A1, ATP8A2, ATP8B1, ATP8B2, ATP8B3, ATP8B4, ATP9A, ATP9B, ATPAF1, ATPAF2, ATPSCKMT, ATR,
ATRAID, ATRIP, ATRN, ATRNL1, ATRX, ATXN1, ATXN10, ATXN1L, ATXN2, ATXN2L, ATXN3, ATXN7, ATXN7L1, ATXN7L2, ATXN7L3, ATXN7L3B, AUH, AUNIP, AUP1, AURKA, AURKAIP1, AURKB, AURKC, AUTS2, AVEN,
AVIL, AVL9, AVP, AVPI1, AVPR1A, AVPR1B, AVPR2, AXDND1, AXIN1, AXIN2, AXL, AZGP1, AZI2, AZIN1, AZIN2, B2M, B3GALNT1, B3GALNT2, B3GALT4, B3GALT5, B3GALT6, B3GAT1, B3GAT2, B3GAT3, B3GLCT,
B3GNT2, B3GNT3, B3GNT4, B3GNT5, B3GNT7, B3GNT8, B3GNT9, B4GALNT1, B4GALNT3, B4GALNT4, B4GALT1, B4GALT2, B4GALT3, B4GALT4, B4GALT5, B4GALT6, B4GALT7, B4GAT1, B9D1, B9D2, BAALC, BABAM1, BABAM2, BACE1, BACE2,
BACH1, BACH2, BAD, BAG1, BAG2, BAG3, BAG4, BAG5, BAG6, BAHCC1, BAHD1, BAIAP2, BAIAP2L1, BAIAP3, BAK1, BAMBI, BANF1, BANF2, BANK1, BANP, BAP1, BAP18, BARD1, BARHL1, BARX2,
BASP1, BATF, BATF2, BATF3, BAX, BAZ1A, BAZ1B, BAZ2A, BAZ2B, BBC3, BBIP1, BBLN, BBOF1, BBOX1, BBS1, BBS10, BBS12, BBS2, BBS4, BBS5, BBS7, BBS9, BBX, BCAM, BCAN,
BCAP29, BCAP31, BCAR1, BCAR3, BCAS1, BCAS2, BCAS3, BCAS4, BCAT1, BCAT2, BCCIP, BCDIN3D, BCKDHA, BCKDHB, BCKDK, BCL10, BCL11A, BCL11B, BCL2, BCL2A1, BCL2L1, BCL2L11, BCL2L12, BCL2L13, BCL2L14,
BCL2L2, BCL3, BCL6, BCL6B, BCL7A, BCL7B, BCL7C, BCL9, BCL9L, BCLAF1, BCLAF3, BCO2, BCOR, BCORL1, BCR, BCS1L, BDH1, BDH2, BDKRB1, BDKRB2, BDNF, BDP1, BEAN1, BECN1, BECN2,
BEGAIN, BEND3, BEND6, BEND7, BEST1, BEST2, BEST3, BEST4, BET1, BET1L, BEX2, BEX3, BEX4, BEX5, BFAR, BFSP1, BFSP2, BGLAP, BGN, BHLHA15, BHLHA9, BHLHE23, BHLHE40, BHLHE41, BHMT,
BHMT2, BICC1, BICD1, BICD2, BICDL1, BICDL2, BICRA, BICRAL, BID, BIK, BIN1, BIN2, BIN3, BIRC2, BIRC3, BIRC5, BIRC6, BIRC7, BIVM, BIVM-ERCC5, BKGD, BLACE, BLCAP, BLK, BLM,
BLMH, BLNK, BLOC1S1, BLOC1S2, BLOC1S3, BLOC1S4, BLOC1S5, BLOC1S5-TXNDC5, BLOC1S6, BLTP1, BLTP2, BLTP3A, BLTP3B, BLVRA, BLVRB, BLZF1, BMAL1, BMAL2, BMERB1, BMF, BMI1, BMP1, BMP2, BMP2K, BMP4,
BMP6, BMP7, BMP8A, BMP8B, BMPER, BMPR1A, BMPR1B, BMPR2, BMS1, BNC1, BNC2, BNIP1, BNIP2, BNIP3, BNIP3L, BNIPL, BOC, BOD1, BOD1L1, BOD1L2, BOK, BOLA1, BOLA3, BOLL, BOP1,
BORA, BORCS5, BORCS7, BORCS7-ASMT, BORCS8, BPGM, BPHL, BPI, BPIFA1, BPIFA2, BPIFB4, BPIFB6, BPNT1, BPNT2, BPTF, BRAF, BRAP, BRAT1, BRCA1, BRCA2, BRCC3, BRD1, BRD10, BRD2, BRD3,
BRD3OS, BRD4, BRD7, BRD8, BRD9, BRDT, BRF1, BRF2, BRI3, BRI3BP, BRICD5, BRINP1, BRINP2, BRINP3, BRIP1, BRIX1, BRK1, BRME1, BRMS1, BRMS1L, BROX, BRPF1, BRPF3, BRS3, BRSK1,
BRSK2, BRWD1, BRWD3, BSCL2, BSDC1, BSG, BSN, BSND, BSPRY, BST2, BSX, BTAF1, BTBD1, BTBD10, BTBD16, BTBD18, BTBD19, BTBD2, BTBD3, BTBD6, BTBD7, BTBD8, BTBD9, BTC, BTD,
BTF3, BTF3L4, BTG1, BTG2, BTG3, BTK, BTLA, BTN2A1, BTN2A2, BTN3A1, BTN3A2, BTN3A3, BTNL8, BTNL9, BTRC, BUB1, BUB1B, BUB3, BUD13, BUD23, BUD31, BYSL, BZW1, BZW2, C10orf120,
C10orf143, C10orf53, C10orf55, C10orf67, C10orf90, C11orf16, C11orf24, C11orf52, C11orf65, C11orf68, C11orf71, C11orf91, C11orf96, C11orf97, C11orf98, C12orf42, C12orf43, C12orf56, C12orf57, C12orf60, C12orf76, C14orf119, C14orf132, C14orf180, C14orf39,
C14orf93, C15orf40, C15orf61, C15orf62, C16orf46, C16orf86, C16orf89, C16orf95, C16orf96, C17orf100, C17orf107, C17orf113, C17orf58, C17orf67, C17orf75, C18orf21, C18orf32, C18orf54, C18orf63, C19orf12, C19orf25, C19orf33, C19orf38, C19orf44, C19orf47,
C19orf48P, C19orf53, C19orf73, C19orf81, C19orf84, C19orf85, C1D, C1GALT1, C1GALT1C1, C1GALT1C1L, C1orf105, C1orf122, C1orf141, C1orf159, C1orf167, C1orf174, C1orf198, C1orf21, C1orf210, C1orf216, C1orf232, C1orf35, C1orf50, C1orf52, C1orf53,
C1orf56, C1orf74, C1orf87, C1QA, C1QB, C1QBP, C1QC, C1QL1, C1QL3, C1QL4, C1QTNF1, C1QTNF2, C1QTNF3, C1QTNF6, C1QTNF7, C1QTNF9, C1R, C1RL, C1S, C2, C20orf173, C20orf203, C20orf204, C20orf96, C21orf58,
C21orf91, C22orf23, C22orf39, C22orf46P, C2CD2, C2CD2L, C2CD3, C2CD4A, C2CD4B, C2CD4C, C2CD4D, C2CD5, C2orf15, C2orf42, C2orf66, C2orf68, C2orf69, C2orf72, C2orf76, C2orf81, C2orf92, C3, C3AR1, C3orf18, C3orf22,
C3orf38, C3orf49, C3orf52, C3orf62, C3orf70, C3orf80, C3orf85, C3orf86P, C4BPB, C4orf33, C4orf36, C4orf46, C4orf50, C5, C5AR1, C5AR2, C5orf15, C5orf22, C5orf24, C5orf34, C5orf46, C5orf47, C5orf52, C5orf58, C5orf63,
C5orf67, C6, C6orf118, C6orf120, C6orf132, C6orf136, C6orf141, C6orf15, C6orf47, C6orf52, C6orf58, C6orf62, C6orf89, C7, C7orf25, C7orf57, C8G, C8orf33, C8orf34, C8orf44, C8orf48, C8orf58, C8orf74, C8orf76, C8orf82,
C8orf88, C9, C9orf40, C9orf43, C9orf50, C9orf72, C9orf78, C9orf85, CA1, CA10, CA11, CA12, CA13, CA14, CA2, CA4, CA5A, CA5B, CA6, CA8, CA9, CAAP1, CAB39, CAB39L, CABCOCO1,
CABIN1, CABLES1, CABLES2, CABP1, CABP2, CABYR, CACFD1, CACHD1, CACNA1A, CACNA1B, CACNA1C, CACNA1D, CACNA1E, CACNA1F, CACNA1G, CACNA1H, CACNA1I, CACNA1S, CACNA2D1, CACNA2D4, CACNB1, CACNB2, CACNB3, CACNB4, CACNG2,
CACNG3, CACNG4, CACNG6, CACNG7, CACTIN, CACUL1, CACYBP, CAD, CADM1, CADM2, CADM3, CADM4, CADPS, CADPS2, CAGE1, CALB1, CALB2, CALCA, CALCB, CALCOCO1, CALCOCO2, CALCR, CALCRL, CALD1, CALHM2,
CALHM5, CALHM6, CALM1, CALM2, CALM3, CALML4, CALN1, CALR, CALR3, CALU, CALY, CAMK1, CAMK1D, CAMK2A, CAMK2B, CAMK2D, CAMK2G, CAMK2N1, CAMK2N2, CAMK4, CAMKK1, CAMKK2, CAMKMT, CAMKV, CAMLG,
CAMP, CAMSAP1, CAMSAP2, CAMSAP3, CAMTA1, CAMTA2, CAND1, CAND2, CANT1, CANX, CAP1, CAP2, CAPG, CAPN1, CAPN10, CAPN11, CAPN12, CAPN13, CAPN14, CAPN15, CAPN2, CAPN3, CAPN5, CAPN6, CAPN7,
CAPN8, CAPN9, CAPNS1, CAPRIN1, CAPRIN2, CAPS, CAPS2, CAPSL, CAPZA1, CAPZA2, CAPZB, CARD10, CARD11, CARD14, CARD19, CARD8, CARF, CARHSP1, CARINH, CARM1, CARMIL1, CARMIL2, CARMIL3, CARNMT1, CARNS1,
CARS1, CARS2, CARTPT, CASC3, CASD1, CASK, CASKIN1, CASKIN2, CASP1, CASP10, CASP14, CASP2, CASP3, CASP5, CASP6, CASP7, CASP8, CASP9, CASQ1, CASR, CASS4, CAST, CASTOR1, CASTOR2, CASTOR3P,
CASZ1, CAT, CATIP, CATSPER4, CATSPERB, CATSPERD, CATSPERE, CATSPERG, CATSPERH, CATSPERQ, CAV1, CAV2, CAVIN1, CAVIN4, CBFA2T2, CBFA2T3, CBFB, CBL, CBLB, CBLC, CBLL1, CBLL2, CBLN1, CBLN2, CBLN3,
CBLN4, CBR1, CBR3, CBR4, CBX1, CBX2, CBX3, CBX4, CBX5, CBX6, CBX7, CBX8, CBY1, CBY2, CBY3, CC2D1A, CC2D1B, CC2D2A, CC2D2B, CCAR1, CCAR2, CCBE1, CCDC102A, CCDC102B, CCDC106,
CCDC107, CCDC110, CCDC112, CCDC116, CCDC117, CCDC12, CCDC120, CCDC121, CCDC122, CCDC124, CCDC125, CCDC126, CCDC127, CCDC13, CCDC134, CCDC137, CCDC138, CCDC14, CCDC141, CCDC142, CCDC144A, CCDC146, CCDC148, CCDC149, CCDC15,
CCDC150, CCDC152, CCDC154, CCDC157, CCDC159, CCDC160, CCDC163, CCDC167, CCDC169, CCDC170, CCDC171, CCDC172, CCDC174, CCDC175, CCDC177, CCDC18, CCDC180, CCDC181, CCDC183, CCDC184, CCDC185, CCDC186, CCDC187, CCDC191, CCDC192,
CCDC194, CCDC196, CCDC197, CCDC200, CCDC22, CCDC24, CCDC25, CCDC27, CCDC28A, CCDC28A-AS1, CCDC28B, CCDC3, CCDC30, CCDC32, CCDC33, CCDC34, CCDC38, CCDC39, CCDC40, CCDC42, CCDC43, CCDC47, CCDC51, CCDC57, CCDC59,
CCDC6, CCDC61, CCDC62, CCDC63, CCDC66, CCDC68, CCDC69, CCDC7, CCDC71, CCDC71L, CCDC74B, CCDC77, CCDC78, CCDC8, CCDC80, CCDC81, CCDC82, CCDC83, CCDC85A, CCDC85B, CCDC85C, CCDC86, CCDC87, CCDC88A, CCDC88B,
CCDC88C, CCDC89, CCDC9, CCDC90B, CCDC91, CCDC92, CCDC93, CCDC97, CCDC9B, CCER1, CCER2, CCHCR1, CCK, CCKBR, CCL14, CCL16, CCL17, CCL20, CCL23, CCL24, CCL25, CCL26, CCL27, CCL28, CCL3L1,
CCL8, CCM2, CCM2L, CCN1, CCN2, CCN5, CCN6, CCNA1, CCNA2, CCNB1, CCNB2, CCNB3, CCNC, CCND1, CCND2, CCND3, CCNDBP1, CCNE1, CCNE2, CCNF, CCNG1, CCNG2, CCNH, CCNI, CCNI2,
CCNJ, CCNJL, CCNK, CCNL1, CCNL2, CCNO, CCNP, CCNQ, CCNT1, CCNT2, CCNY, CCNYL1, CCP110, CCPG1, CCR1, CCR10, CCR2, CCR3, CCR4, CCR5, CCR7, CCRL2, CCS, CCSAP, CCSER1,
CCSER2, CCT2, CCT3, CCT4, CCT5, CCT6A, CCT6B, CCT7, CCT8, CCZ1, CCZ1B, CD109, CD14, CD151, CD163L1, CD164, CD164L2, CD177, CD180, CD19, CD1C, CD1D, CD207, CD22, CD226,
CD24, CD244, CD247, CD27, CD274, CD276, CD28, CD2AP, CD2BP2, CD300A, CD300H, CD300LB, CD300LD, CD300LG, CD302, CD320, CD34, CD36, CD37, CD3D, CD3G, CD40, CD44, CD46, CD47,
CD5, CD52, CD53, CD55, CD58, CD59, CD6, CD63, CD68, CD69, CD7, CD70, CD72, CD74, CD79B, CD80, CD81, CD82, CD83, CD86, CD8A, CD9, CD93, CD96, CD99,
CD99L2, CDA, CDADC1, CDAN1, CDC123, CDC14A, CDC14B, CDC16, CDC20, CDC20B, CDC23, CDC25A, CDC25B, CDC25C, CDC26, CDC27, CDC34, CDC37, CDC37L1, CDC40, CDC42, CDC42BPA, CDC42BPB, CDC42BPG, CDC42EP1,
CDC42EP2, CDC42EP3, CDC42EP4, CDC42SE1, CDC42SE2, CDC45, CDC50A, CDC50B, CDC5L, CDC6, CDC7, CDC73, CDCA2, CDCA3, CDCA4, CDCA5, CDCA7, CDCA7L, CDCA8, CDCP1, CDCP2, CDH1, CDH10, CDH11, CDH15,
CDH17, CDH18, CDH2, CDH22, CDH23, CDH24, CDH26, CDH3, CDH4, CDH5, CDH6, CDH7, CDH8, CDHR1, CDHR2, CDHR3, CDHR4, CDIN1, CDIP1, CDIPT, CDK1, CDK10, CDK11A, CDK11B, CDK12,
CDK13, CDK14, CDK15, CDK16, CDK17, CDK18, CDK19, CDK2, CDK20, CDK2AP1, CDK2AP2, CDK3, CDK4, CDK5, CDK5R1, CDK5R2, CDK5RAP1, CDK5RAP2, CDK5RAP3, CDK6, CDK7, CDK8, CDK9, CDKAL1, CDKL1,
CDKL2, CDKL3, CDKL4, CDKL5, CDKN1A, CDKN1B, CDKN1C, CDKN2A, CDKN2AIP, CDKN2B, CDKN2C, CDKN2D, CDKN3, CDNF, CDO1, CDON, CDPF1, CDR2, CDR2L, CDRT4, CDS1, CDS2, CDT1, CDV3, CDYL,
CDYL2, CEACAM1, CEACAM16, CEACAM19, CEACAM20, CEACAM21, CEACAM3, CEACAM5, CEACAM6, CEACAM7, CEACAM8, CEBPA, CEBPB, CEBPD, CEBPE, CEBPG, CEBPZ, CEBPZOS, CECR2, CELA1, CELA3A, CELF1, CELF2, CELF3, CELF4,
CELF5, CELF6, CELSR1, CELSR2, CELSR3, CEMIP, CEMIP2, CEMP1, CENATAC, CEND1, CENPA, CENPB, CENPBD1P, CENPC, CENPE, CENPF, CENPH, CENPI, CENPK, CENPL, CENPM, CENPN, CENPO, CENPP, CENPQ,
CENPS, CENPS-CORT, CENPT, CENPU, CENPV, CENPW, CENPX, CEP104, CEP112, CEP120, CEP126, CEP128, CEP131, CEP135, CEP15, CEP152, CEP162, CEP164, CEP170, CEP170B, CEP19, CEP192, CEP20, CEP250, CEP290,
CEP295, CEP350, CEP41, CEP43, CEP44, CEP55, CEP57, CEP57L1, CEP63, CEP68, CEP70, CEP72, CEP76, CEP78, CEP83, CEP85, CEP85L, CEP89, CEP95, CEP97, CEPT1, CERCAM, CERK, CERKL, CERS2,
CERS3, CERS4, CERS5, CERS6, CERT1, CES2, CES3, CES4A, CES5A, CETN2, CETN3, CFAP100, CFAP107, CFAP119, CFAP141, CFAP144, CFAP157, CFAP184, CFAP20, CFAP206, CFAP20DC, CFAP210, CFAP221, CFAP251, CFAP263,
CFAP276, CFAP298, CFAP298-TCP10L, CFAP299, CFAP300, CFAP36, CFAP410, CFAP418, CFAP43, CFAP44, CFAP45, CFAP46, CFAP52, CFAP53, CFAP54, CFAP57, CFAP58, CFAP61, CFAP65, CFAP68, CFAP69, CFAP70, CFAP73, CFAP74, CFAP77,
CFAP90, CFAP91, CFAP92, CFAP95, CFAP96, CFAP97, CFAP97D1, CFAP99, CFB, CFD, CFDP1, CFI, CFL1, CFL2, CFLAR, CFTR, CGAS, CGB1, CGB2, CGB7, CGGBP1, CGN, CGNL1, CGREF1, CGRRF1,
CHAC1, CHAC2, CHAF1A, CHAF1B, CHAMP1, CHAT, CHCHD1, CHCHD10, CHCHD2, CHCHD3, CHCHD4, CHCHD5, CHCHD6, CHCHD7, CHCT1, CHD1, CHD1L, CHD2, CHD3, CHD4, CHD5, CHD6, CHD7, CHD8, CHD9,
CHDH, CHEK1, CHEK2, CHERP, CHFR, CHGA, CHI3L1, CHI3L2, CHIA, CHIC1, CHIC2, CHID1, CHIT1, CHKA, CHKB, CHKB-CPT1B, CHLSN, CHM, CHML, CHMP1A, CHMP1B, CHMP2A, CHMP2B, CHMP3, CHMP4A,
CHMP4B, CHMP4C, CHMP5, CHMP6, CHMP7, CHN1, CHN2, CHORDC1, CHP1, CHPF, CHPF2, CHPT1, CHRAC1, CHRD, CHRDL1, CHRDL2, CHRM1, CHRM3, CHRNA1, CHRNA10, CHRNA3, CHRNA4, CHRNA5, CHRNA7, CHRNA9,
CHRNB1, CHRNB2, CHRNB4, CHRND, CHRNE, CHST1, CHST10, CHST11, CHST12, CHST13, CHST14, CHST15, CHST3, CHST6, CHST7, CHST8, CHSY1, CHSY3, CHTF18, CHTF8, CHTOP, CHUK, CHURC1, CHURC1-FNTB, CIAO1,
CIAO2A, CIAO2B, CIAO3, CIAPIN1, CIART, CIB1, CIB2, CIB3, CIB4, CIBAR1, CIBAR2, CIC, CIDEB, CIDEC, CIITA, CILK1, CILP, CILP2, CIMAP1B, CIMAP1C, CIMAP3, CIMIP2A, CIMIP2C, CIMIP5, CIMIP6,
CINP, CIP2A, CIPC, CIRBP, CIROZ, CIRSR, CISD1, CISD2, CISD3, CISH, CIT, CITED1, CITED2, CITED4, CIZ1, CKAP2, CKAP2L, CKAP4, CKAP5, CKB, CKLF, CKLF-CMTM1, CKM, CKMT2, CKS1B,
CKS2, CLASP1, CLASP2, CLASRP, CLBA1, CLC, CLCA2, CLCC1, CLCF1, CLCN1, CLCN2, CLCN3, CLCN4, CLCN5, CLCN6, CLCN7, CLCNKA, CLCNKB, CLDN1, CLDN12, CLDN14, CLDN15, CLDN16, CLDN17, CLDN19,
CLDN2, CLDN20, CLDN23, CLDN3, CLDN4, CLDN6, CLDN7, CLDN8, CLDN9, CLDND1, CLEC10A, CLEC11A, CLEC12A, CLEC12B, CLEC16A, CLEC19A, CLEC1A, CLEC20A, CLEC2B, CLEC2D, CLEC2L, CLEC3B, CLEC4A, CLEC4D, CLEC5A,
CLGN, CLHC1, CLIC1, CLIC3, CLIC4, CLIC5, CLIC6, CLINT1, CLIP1, CLIP2, CLIP3, CLIP4, CLK1, CLK2, CLK3, CLK4, CLMB, CLMN, CLMP, CLN3, CLN5, CLN6, CLN8, CLNK, CLNS1A,
CLOCK, CLP1, CLPB, CLPP, CLPS, CLPSL2, CLPTM1, CLPTM1L, CLPX, CLRN2, CLSPN, CLSTN1, CLSTN2, CLSTN3, CLTA, CLTB, CLTC, CLTCL1, CLU, CLUH, CLUL1, CLVS1, CLXN, CLYBL, CMAS,
CMBL, CMC1, CMC2, CMC4, CMIP, CMKLR1, CMPK1, CMPK2, CMSS1, CMTM3, CMTM4, CMTM6, CMTM7, CMTM8, CMTR1, CMTR2, CMYA5, CNBD1, CNBD2, CNBP, CNDP2, CNEP1R1, CNGA1, CNGA3, CNGA4,
CNGB1, CNGB3, CNIH1, CNIH2, CNIH3, CNIH4, CNKSR1, CNKSR3, CNMD, CNN1, CNN2, CNN3, CNNM1, CNNM2, CNNM3, CNNM4, CNOT1, CNOT10, CNOT11, CNOT12, CNOT2, CNOT3, CNOT4, CNOT6, CNOT6L,
CNOT7, CNOT8, CNOT9, CNP, CNPPD1, CNPY1, CNPY2, CNPY3, CNPY4, CNR1, CNRIP1, CNST, CNTD1, CNTFR, CNTLN, CNTN2, CNTN3, CNTN4, CNTN5, CNTNAP1, CNTNAP2, CNTNAP5, CNTRL, CNTROB, COA1,
COA3, COA4, COA5, COA6, COA7, COA8, COASY, COBL, COBLL1, COCH, COG1, COG2, COG3, COG4, COG5, COG6, COG7, COG8, COIL, COL11A2, COL12A1, COL13A1, COL15A1, COL16A1, COL17A1,
COL18A1, COL19A1, COL1A1, COL1A2, COL20A1, COL22A1, COL23A1, COL25A1, COL27A1, COL2A1, COL4A1, COL4A2, COL4A3, COL4A4, COL4A5, COL4A6, COL5A1, COL5A3, COL6A1, COL6A2, COL6A5, COL7A1, COL8A1, COL8A2, COL9A1,
COL9A2, COL9A3, COLEC11, COLGALT1, COLGALT2, COLQ, COMMD1, COMMD10, COMMD2, COMMD3, COMMD3-BMI1, COMMD4, COMMD5, COMMD6, COMMD7, COMMD8, COMMD9, COMP, COMT, COMTD1, COP1, COPA, COPB1, COPB2, COPE,
COPG1, COPG2, COPRS, COPS2, COPS3, COPS4, COPS5, COPS6, COPS7A, COPS7B, COPS8, COPS9, COPZ1, COPZ2, COQ10A, COQ10B, COQ2, COQ3, COQ4, COQ5, COQ6, COQ7, COQ8A, COQ8B, COQ9,
CORO1A, CORO1B, CORO1C, CORO2A, CORO2B, CORO6, CORO7, CORO7-PAM16, CORT, COTL1, COX10, COX11, COX14, COX15, COX16, COX17, COX18, COX19, COX20, COX4I1, COX5A, COX5B, COX6A1, COX6B1, COX6B2,
COX6C, COX7A2, COX7A2L, COX7B, COX7C, COX8A, COXFA4, COXFA4L2, COXFA4L3, CP, CPA3, CPA4, CPA5, CPAMD8, CPAP, CPD, CPE, CPEB1, CPEB2, CPEB3, CPEB4, CPED1, CPLANE1, CPLANE2, CPLX1,
CPLX2, CPLX3, CPM, CPN2, CPNE1, CPNE2, CPNE3, CPNE4, CPNE5, CPNE7, CPNE8, CPNE9, CPOX, CPPED1, CPQ, CPS1, CPSF1, CPSF2, CPSF3, CPSF4, CPSF4L, CPSF6, CPSF7, CPT1A, CPT1B,
CPT1C, CPT2, CPTP, CPVL, CPXM1, CPXM2, CPZ, CR1, CR1L, CR2, CRABP1, CRABP2, CRACD, CRACDL, CRACR2A, CRACR2B, CRADD, CRAMP1, CRAT, CRB2, CRB3, CRBN, CRCP, CREB1, CREB3,
CREB3L1, CREB3L2, CREB3L3, CREB3L4, CREB5, CREBBP, CREBL2, CREBRF, CREBZF, CREG1, CREG2, CRELD1, CRELD2, CREM, CRHBP, CRHR1, CRHR2, CRIM1, CRIP1, CRIP2, CRIP3, CRIPAK, CRIPT, CRISPLD1, CRISPLD2,
CRK, CRKL, CRLF1, CRLF3, CRLS1, CRMP1, CRNKL1, CRNN, CROCC, CROCC2, CROT, CRPPA, CRTAC1, CRTAM, CRTAP, CRTC1, CRTC2, CRTC3, CRX, CRY1, CRY2, CRYAB, CRYBA2, CRYBA4, CRYBB1,
CRYBG1, CRYBG2, CRYBG3, CRYGN, CRYL1, CRYM, CRYZ, CRYZL1, CS, CSAD, CSDE1, CSE1L, CSF1, CSF1R, CSF2RA, CSF2RB, CSF3, CSF3R, CSGALNACT1, CSGALNACT2, CSH2, CSHL1, CSK, CSKMT, CSMD1,
CSMD2, CSMD3, CSNK1A1, CSNK1D, CSNK1E, CSNK1G1, CSNK1G2, CSNK1G3, CSNK2A1, CSNK2A2, CSNK2B, CSPG4, CSPG5, CSPP1, CSRNP1, CSRNP2, CSRNP3, CSRP1, CSRP2, CST11, CST6, CST9, CST9L, CSTA, CSTB,
CSTF1, CSTF2, CSTF2T, CSTF3, CSTPP1, CT45A1, CT45A10, CT55, CT62, CT83, CTAGE1, CTBP1, CTBP2, CTBS, CTC1, CTCF, CTCFL, CTDNEP1, CTDP1, CTDSP1, CTDSP2, CTDSPL, CTDSPL2, CTF1, CTH,
CTHRC1, CTIF, CTNNA1, CTNNA2, CTNNA3, CTNNAL1, CTNNB1, CTNNBIP1, CTNNBL1, CTNND1, CTNND2, CTNS, CTPS1, CTPS2, CTR9, CTRB1, CTRB2, CTRC, CTRL, CTSA, CTSB, CTSC, CTSD, CTSE, CTSF,
CTSH, CTSK, CTSL, CTSO, CTSV, CTSZ, CTTN, CTTNBP2, CTTNBP2NL, CTU1, CTU2, CTXN1, CTXN2, CUEDC1, CUEDC2, CUL1, CUL2, CUL3, CUL4A, CUL4B, CUL5, CUL7, CUL9, CUTA, CUTC,
CUX1, CUX2, CUZD1, CWC15, CWC22, CWC25, CWC27, CWF19L1, CWF19L2, CWH43, CX3CL1, CX3CR1, CXADR, CXCL1, CXCL12, CXCL14, CXCL16, CXCL2, CXCL3, CXCL5, CXCR1, CXCR4, CXCR5, CXCR6, CXorf38

Transcription factor: ZNF143 (zinc finger protein 143)
